# EREG (epiregulin)

Organism: Homo sapiens
Source: LncTarD

Positively regulated targets (1):
- MRPL23-AS1 (MRPL23 antisense RNA 1): Salivary gland adenoid cystic carcinoma, cell migration(+);cell invasion(+);epithelial to mesenchymal transition(+); PMID 32098781
